# long QT syndrome 12

Organism: Drosophila melanogaster
Source: Alliance of Genome Resources disease annotations
Evidence codes: IEA electronic annotation

A long QT syndrome that has material basis in dominant inheritance of mutation in the SNTA1 gene on chromosome 20q11.21.

Associated genes (1):
- Syn1 (Syntrophin-like 1): implicated via orthology, IEA based on SNTA1 (Hsa)

Identifier: DOID:0110653
Synonyms: LQT12; SNTA1-RELATED CONDITION
Parent terms: is a autosomal dominant disease; is a long QT syndrome
